# superior semicircular canal

Organism: Mus musculus
Source: Alliance of Genome Resources curated wild-type expression
Aspect: anatomical structure

Genes expressed here (18):
- Bmp2 (bone morphogenetic protein 2): (TS21, RNA in situ) PMID:22705977
- BC006965 (cDNA sequence BC006965): (TS23, RNA in situ) PMID:21267068
- Aldh1a2 (aldehyde dehydrogenase family 1, subfamily A2): (TS26, RNA in situ) PMID:15161092
- Lfng (LFNG O-fucosylpeptide 3-beta-N-acetylglucosaminyltransferase): (TS22, RNA in situ) PMID:9547240; (TS21, RNA in situ) PMID:9547240
- Acvr2b (activin receptor IIB): (TS20, RNA in situ) PMID:7821227
- Bmp4 (bone morphogenetic protein 4): (TS23, RNA in situ) PMID:9547240; (TS22, RNA in situ) PMID:9547240; 3 more
- Tgfb2 (transforming growth factor, beta 2): (TS23, RNA in situ) PMID:15031101; (TS21, RNA in situ) PMID:15031101; 1 more
- Cdkn1c (cyclin dependent kinase inhibitor 1C): (TS21, immunohistochemistry) PMID:11677056
- Fgf16 (fibroblast growth factor 16): (TS22, RNA in situ) PMID:18773497; (TS19, RNA in situ) PMID:18773497; 1 more
- Acvr2a (activin receptor IIA): (TS20, RNA in situ) PMID:7821227
- Mir182 (microRNA 182): (TS24, RNA in situ) PMID:21360794
- Cyp26b1 (cytochrome P450, family 26, subfamily b, polypeptide 1): (TS26, RNA in situ) PMID:15161092
- Dlx5 (distal-less homeobox 5): (TS21, knock-in reporter) PMID:12142028
- Hmx3 (H6 homeobox 3): (TS23, RNA in situ) PMID:8541222
- Aldh1a1 (aldehyde dehydrogenase family 1, subfamily A1): (TS26, RNA in situ) PMID:15161092
- Aldh1a3 (aldehyde dehydrogenase family 1, subfamily A3): (TS26, RNA in situ) PMID:15161092
- Sox10 (SRY (sex determining region Y)-box 10): (TS21, knock-in reporter) PMID:23684581; (TS20, knock-in reporter) PMID:23684581
- Rubie (RNA upstream of Bmp4 expressed in inner ear): (TS20, RNA in situ) PMID:22253730

Further genes annotated to more specific terms (8):
- Cyp26a1 (cytochrome P450, family 26, subfamily a, polypeptide 1)
- Gata2 (GATA binding protein 2)
- Gfi1 (growth factor independent 1 transcription repressor)
- Hmx2 (H6 homeobox 2)
- Lhx3 (LIM homeobox protein 3)
- Mir183 (microRNA 183)
- Myo6 (myosin VI)
- Zbtb11 (zinc finger and BTB domain containing 11)

Identifier: EMAPA:17299
Parent terms: is a osseus semicircular canal; part of utricle
Child terms with annotated genes: superior semicircular canal mesenchyme (1); superior semicircular canal epithelium (9)
